Organism: Homo sapiens
Source: Harmonizome dataset GO Biological Process Annotations 2015
Set type: biological process

Genes (219):
ABCA1, ABCA10, ABCA12, ABCA13, ABCA3, ABCA4, ABCA5, ABCA6, ABCA7, ABCA8, ABCA9, ABCB11, ABCC2, ABCC3, ABCD1, ABCG1, ABCG4, ABCG5, ABCG8, ACACA, ACACB, ACE, ACSL1, ACSL3, ACSL4,
ACSL6, AGTR2, AKR1C1, AKR1C4, ALB, ANO3, ANO4, ANO6, ANO7, ANO9, ANXA1, APOA1, APOA2, APOA5, APOB, APOBR, APOC1, APOC2, APOC3, APOC4, APOD, APOE, APOF, APOH, APOL1,
APOL2, APOL3, APOL4, APOL5, APOL6, APOLD1, APOM, APOO, AQP8, AQP9, ARV1, ATP10A, ATP10B, ATP10D, ATP11A, ATP11B, ATP11C, ATP8A1, ATP8A2, ATP8B1, ATP8B2, ATP8B3, ATP8B4, ATP9A, ATP9B,
BAAT, BDKRB2, CAV1, CD36, CDC50A, CDC50B, CERT1, CETP, CFHR4, CFTR, CHKA, CLN8, CLU, CPT1A, CPT1B, CPT2, CPTP, CROT, DRD2, DRD3, DRD4, ESYT1, ESYT2, ESYT3, FABP1,
FABP3, FABP6, FZD4, GHRL, GLTP, GM2A, GOT2, GPIHBP1, GULP1, HDLBP, INHBA, KCNN4, KISS1R, LBP, LCAT, LCN1, LCN12, LDLR, LIPC, LIPG, MFSD2A, MIP, MSR1, MTTP, NHERF1,
NMB, NMUR2, NPC1, NPC1L1, NPC2, NUS1, OSBP, OSBP2, OSBPL10, OSBPL11, OSBPL1A, OSBPL2, OSBPL3, OSBPL5, OSBPL6, OSBPL7, OSBPL8, OSBPL9, P2RX7, PCTP, PITPNA, PITPNB, PITPNC1, PITPNM1, PITPNM3,
PLA2G10, PLA2G1B, PLA2G4A, PLA2G4F, PLA2G5, PLEKHA8, PLIN2, PLTP, PNLIP, PNPLA8, PPARA, PPARD, PPARG, PRELID1, PRELID2, PRELID3A, PRELID3B, PRKAA2, PRKAB2, PRKAG2, PSAP, RBP4, RFT1, SCARB1, SCP2,
SERPINA5, SFTPA1, SIGMAR1, SLC10A1, SLC10A2, SLC10A3, SLC10A4, SLC10A5, SLC10A6, SLC22A9, SLC25A17, SLC25A20, SLC27A1, SLC27A2, SLC27A4, SLC27A5, SLC27A6, SLC51A, SLC51B, SLCO1A2, SLCO1B1, SLCO1B3, SLCO2A1, SOAT1, SOAT2,
SORL1, SPNS1, SPNS2, SPNS3, SPX, STAR, STARD10, STARD3, STARD4, STARD5, STARD6, STRA6, STX12, TRIAP1, TSPO, VAMP7, VLDLR, VPS4B, VPS51

Gene list: lipid transport
The directed movement of lipids into, out of or within a cell, or between cells, by means of some agent such as a transporter or pore. Lipids are compounds soluble in an organic solvent but not, or sparingly, in an aqueous solvent. (Gene Ontology, GO_0006869)
Link: http://amigo.geneontology.org/amigo/term/GO:0006869
